# SOHLH2 (spermatogenesis and oogenesis specific basic helix-loop-helix 2)

Organism: Homo sapiens
Source: ChEA3 tissue library, other lower GI
Content: genes co-expressed with the factor in samples of this tissue

Co-expressed genes (300):
EFCAB7, ZNF354C, CRYZP1, TAS2R14, RP11-210N13.1, INSL4, ZNF510, ZNF709, HECTD2, BCLAF1, SMARCAD1, RP1-290F12.3, SUV39H2, MTX3, TIGD7, GNPDA2, CDH12P2, ZBTB33, ETAA1, TAS2R20, TMEM106B, CEP85L, ZFP1, ZNF300, TIA1,
SFPQ, WDR5B, ZFYVE16, PDE6C, NFYB, ZNF107, CCDC14, IFT80, ZFP69B, RP11-526D8.11, CCNJ, BNIP3P26, KATNAL1, PTAR1, ZDHHC17, WDR35, EPM2AIP1, BMI1, G2E3, SMAD5, RBM26, GPR180, MICU3, C18orf54, ZNF25,
QKI, TRIM33, PABPC4L, RBAK, MANEA, MIB1, FRS2, PCDHB12, AL596220.1, AC008914.1, CTD-2623N2.3, XPO1, ALG10B, AACSP1, ZNF624, GLYAT, CPSF6, HAUS6, PRKD3, NEDD1, SLC25A36, DPY19L2P1, POT1, ZNF732, TRIM23,
SYNCRIP, TRUB1, RP11-686D22.3, RP11-64D22.1, RCBTB2, SOCS4, CHIC1, ZBED8, ERGIC2, BBS10, ZNF441, GPR135, CHML, ZNF117, ZNF680, OR11A1, FBXO11, TASOR, ZFP69, AC007000.10, IMPACT, ZBTB26, ZNF84, PPM1L, POLI,
NHS, FAM13B, ATG4C, MATR3, ASB4, ZBTB6, CTC-493P15.2, CBR4, RFX3, SLC39A10, RP13-210D15.8, DCAF17, RANBP6, GOPC, CLHC1, FKTN, ATRX, ZFP28, THOC1, TRAPPC6B, ZNF184, ZNF37BP, PCNX4, ZNF770, FAM76B,
ZNF260, RP3-382I10.7, SLC25A40, DZIP3, ARL6, ATF2, OXR1, TMEM263, KLHL7, GTF2A1, CASD1, B3GALNT1, TSNAX-DISC1, DDX6, RP11-611L7.2, AEBP2, ZMYM1, SMC6, CATSPERE, ERI1, ZNF92, TRPC1, MSL2, ABCA11P, MBLAC2,
DHX36, ASF1A, IFNW1, DSCC1, ZNF17, PPP2R5E, ACSBG2, ZBTB41, ZNF112, TMED8, TOP2B, HLTF, DCAF16, G3BP1, MAP4K5, ANKRD26P4, RBBP9, CARF, RP3-468K18.6, GPR85, TUBE1, ELMOD2, NAP1L3, INTS2, CGGBP1,
AP000866.1, ALG6, IPO7, ZNF449, ZNF146, SMIM13, GYPE, PMP2, ZNF248, PURB, PDIK1L, FAM120C, SPATA31H1, RB1, NUFIP2, OSBPL8, TMEM123, RWDD4, DMTF1, ZNF572, GOLT1B, FIGNL1, LZTFL1, LONRF1, BNIP3P17,
CDC27, CBFB, TAF1A, ZNF726, RP11-586E1.1, TAF5, EIF3EP1, SRSF10, CNOT7, NFYA, SMARCA5, SPATA6, MTERF3, GULP1, PYGO1, ZNF420, ZFP2, CLK4, ST6GAL2, ZNF781, LIN9, GXYLT1, VNN3P, GEN1, RP11-219A15.1,
ZNF254, SLC36A4, NAA16, RP11-474D14.2, GABPA, RUFY2, BIVM, DPY19L2, ANKRD13C, ZNF443, CCNT1, DIMT1, RBBP4, SAXO6, MYSM1, AKAP11, FOXD4L5, TRNT1, UBA3, MSANTD3-TMEFF1, ZNF736, ZNF670, ABCE1, ADAM22, TRAPPC13,
AP1S2, GOLGA8J, ATAD1, ZPBP2, PHF6, VN1R108P, CMTM6, NUDT21, WDR36, RNF146, CALM2P2, MBTD1, SS18, RP11-678L1.1, RP11-995C19.2, RNF138, ICE2, RPE, UBA6, CTD-2561J22.2, TTC14, PARPBP, PCDH15, HFM1, KLHL9,
IPO11, ZNF678, DCUN1D4, KANSL1L, PEX3, HACE1, MARCHF7, LTN1, SAMTOR, ZNF180, ZBTB11, HP1BP3, APPBP2, LECT2, SENP6, EIF4E, ZNF214, MYEF2, RP11-192M23.1, NUP54, PRKAR1A, ZNF195, GGNBP1, BEND6, PUS7
